GO term: tRNA(Ser) (uridine(44)-2'-O-ribose)-methyltransferase activity
Species: Mus musculus
Database: Gene Ontology annotations
Description: Catalysis of the reaction: Catalysis of the reaction: S-adenosyl-L-methionine + uridine44 in tRNASer = 2'-O-methyluridine44 in tRNASer + H+ + S-adenosyl-L-homocysteine.
Identifier: GO:0141101
Synonyms: tRNA(Ser) (uracil(44)-2'-O-)-methyltransferase activity; tRNA(Ser) (uridine(44)-2'-O-)-methyltransferase activity
Parent terms: is a tRNA (uridine) methyltransferase activity
Aspect: molecular function
Evidence codes: IEA electronic annotation

Genes annotated directly (1):
- Trmt44 (tRNA methyltransferase 44): enables, IEA
